# Rhizomelic chondrodysplasia punctata type 5 ORPHA:468717

Organism: Homo sapiens
Source: Enrichr library Orphanet Augmented 2021
Set type: genes associated with a disease
Resource: http://www.orphadata.org/

Genes (101):
- AAMP (angio associated migratory cell protein)
- AARS1 (alanyl-tRNA synthetase 1)
- ABL1 (ABL proto-oncogene 1, non-receptor tyrosine kinase)
- AHCY (adenosylhomocysteinase)
- ALX3 (ALX homeobox 3)
- ANKRD13B (ankyrin repeat domain 13B)
- ANKRD52 (ankyrin repeat domain 52)
- ARVCF (ARVCF delta catenin family member)
- B4GALT2 (beta-1,4-galactosyltransferase 2)
- B4GAT1 (beta-1,4-glucuronyltransferase 1)
- BAG6 (BAG cochaperone 6)
- BCL9 (BCL9 transcription coactivator)
- BOD1 (biorientation of chromosomes in cell division 1)
- CADM4 (cell adhesion molecule 4)
- CCAR2 (cell cycle and apoptosis regulator 2)
- CLUH (CLUH binding protein of NUMT mRNA)
- CNOT12 (CCR4-NOT transcription complex subunit 12)
- CUL7 (cullin 7)
- DLST (dihydrolipoamide S-succinyltransferase)
- DNAJC11 (DnaJ heat shock protein family (Hsp40) member C11)
- DVL1 (dishevelled segment polarity protein 1)
- EEF2 (eukaryotic translation elongation factor 2)
- ERI3 (ERI1 exoribonuclease family member 3)
- FAM168B (family with sequence similarity 168 member B)
- FASN (fatty acid synthase)
- FBXL19 (F-box and leucine rich repeat protein 19)
- FKBP4 (FKBP prolyl isomerase 4)
- FXR2 (FMR1 autosomal homolog 2)
- GANAB (glucosidase II alpha subunit)
- GCN1 (GCN1 activator of EIF2AK4)
- GTF2H4 (general transcription factor IIH subunit 4)
- HIRA (histone cell cycle regulator)
- HS6ST1 (heparan sulfate 6-O-sulfotransferase 1)
- HYOU1 (hypoxia up-regulated 1)
- INTS1 (integrator complex subunit 1)
- IPO13 (importin 13)
- IRF2BP1 (interferon regulatory factor 2 binding protein 1)
- KAT2A (lysine acetyltransferase 2A)
- KLC2 (kinesin light chain 2)
- KLHDC3 (kelch domain containing 3)
- LLGL1 (LLGL scribble cell polarity complex component 1)
- LONP1 (lon peptidase 1, mitochondrial)
- LRRC20 (leucine rich repeat containing 20)
- LSM14B (LSM family member 14B)
- LSS (lanosterol synthase)
- MACROD1 (mono-ADP ribosylhydrolase 1)
- MAST2 (microtubule associated serine/threonine kinase 2)
- MED24 (mediator complex subunit 24)
- MEGF8 (multiple EGF like domains 8)
- MLLT1 (MLLT1 super elongation complex subunit)
- MTSS2 (MTSS I-BAR domain containing 2)
- MYBBP1A (MYB binding protein 1a)
- NACC1 (nucleus accumbens associated 1)
- NAXD (NAD(P)HX dehydratase)
- NEURL4 (neuralized E3 ubiquitin protein ligase 4)
- NFE2L1 (NFE2 like bZIP transcription factor 1)
- NLGN2 (neuroligin 2)
- NOP9 (NOP9 nucleolar protein)
- NR2F6 (nuclear receptor subfamily 2 group F member 6)
- PES1 (pescadillo ribosomal biogenesis factor 1)
- PEX5 (peroxisomal biogenesis factor 5)
- PIP4K2B (phosphatidylinositol-5-phosphate 4-kinase type 2 beta)
- POLRMT (RNA polymerase mitochondrial)
- POMGNT1 (protein O-linked mannose N-acetylglucosaminyltransferase 1 (beta 1,2-))
- PRMT5 (protein arginine methyltransferase 5)
- PRPF19 (pre-mRNA processing factor 19)
- PRPF40B (pre-mRNA processing factor 40B)
- PRRC2A (proline rich coiled-coil 2A)
- PSMD3 (proteasome 26S subunit, non-ATPase 3)
- RCC1L (RCC1 like)
- REPIN1 (replication initiator 1)
- RUSF1 (RUS family member 1)
- SCAF1 (SR-related CTD associated factor 1)
- SCAP (SREBF chaperone)
- SCRIB (scribble planar cell polarity protein)
- SENP3 (SUMO specific peptidase 3)
- SLC39A7 (solute carrier family 39 member 7)
- SLC41A3 (solute carrier family 41 member 3)
- SMG5 (SMG5 nonsense mediated mRNA decay factor)
- SMYD5 (SMYD family member 5)
- SNTA1 (syntrophin alpha 1)
- SPINDOC (spindlin interactor and repressor of chromatin binding)
- SSRP1 (structure specific recognition protein 1)
- TAB1 (TGF-beta activated kinase 1 (MAP3K7) binding protein 1)
- TAF6L (TATA-box binding protein associated factor 6 like)
- TAOK2 (TAO kinase 2)
- TEF (TEF transcription factor, PAR bZIP family member)
- TMEM201 (transmembrane protein 201)
- TNPO2 (transportin 2)
- UBA1 (ubiquitin like modifier activating enzyme 1)
- UBFD1 (ubiquitin family domain containing 1)
- UBQLN4 (ubiquilin 4)
- UNC119B (unc-119 lipid binding chaperone B)
- USP19 (ubiquitin specific peptidase 19)
- USP5 (ubiquitin specific peptidase 5)
- VARS1 (valyl-tRNA synthetase 1)
- WDR5 (WD repeat domain 5)
- WDR6 (WD repeat domain 6)
- ZBTB12 (zinc finger and BTB domain containing 12)
- ZFTA (zinc finger translocation associated)
- ZNF768 (zinc finger protein 768)
